Organism: Mus musculus
Source: DoRothEA, low-confidence levels D and E
Confidence scale: A (highest, curated) to E (lowest, predicted from motifs or co-expression)

Confidence E, negative mode of regulation (600):
Elavl3, Sez6l, Ngb, Ucn3, Trappc9, Kcna4, Dpp3, Diaph1, Tlcd3b, Fstl5, Rasgrf1, Syt5, Slco1a1, Gramd4, Tsacc, Ckap5, Celf4, Kif18b, Gfap, Atf7ip2, St3gal4, Klhl41, Arpp21, Kcnj10, Gabra6,
Ppp2r5d, Zfp953, Adcy5, Cend1, Nmd3, Aup1, Stx17, Timd2, Herc2, Rcan1, Eya2, Gpr158, Mars1, Galr1, Lpin1, Tex2, Coq8a, Cfap251, Tpra1, Zdhhc22, Lmo1, Lmx1a, Mcam, Atp2b2, N4bp2l2,
Ucp2, Klhl6, Scamp5, Prss38, Unc13c, Fbxw8, Crybg2, Gad2, Cacnb3, Cnr2, Ccdc42, Gab3, Bbox1, Atp2b3, Ankar, Enpp7, Arhgap36, Arhgdig, Kdm2a, Pde4dip, Aplp1, Ptpn23, Traf3ip3, Nlrp5, Mgat5b,
Plin2, Fbxl16, Tceal5, Ckmt1, Gabrg2, Alk, Glra2, Krtap4-7, Gng3, Bbx, Elfn2, Gmds, Pak5, Lig1, Ids, Snap25, Dnm1, Atp8a2, Rims1, Sugp1, Cacng2, Camk2n2, Camk2b, Plxnd1, Chrnb1,
Rtn4ip1, Kif5a, Vstm2a, Ppp2r2c, Slc38a8, Neurod6, Mapk8ip2, Snx17, Unc80, Fbxl7, Vstm2b, Enho, Rab3a, Wnt5a, Pde4d, Syce1l, Ehmt1, Sult4a1, Slc12a6, Rph3a, Zbtb8a, Hfe, Lypd5, Bst2, Xkr7,
Kdm4c, Cerk, Lgi3, Anxa10, Myt1l, Jsrp1, Spdya, Camk2a, Fam135b, Tmem62, Scaf11, St8sia3, Synpr, Phf11c, Zfp78, Gabra1, Serpina12, Ppfia1, Slco1a4, Dmpk, Tmem179, Gabra3, Mast1, Zbtb8b, Olfm3,
Rasgrp4, Mia2, Garnl3, Stmn4, Eef1a2, Olig2, Defb36, Map3k4, Rnaset2a, Acsl6, Slc32a1, Ctnnd2, Yars1, Dock3, Epb41l2, Frem2, Stxbp3, Caly, Zfx, Grm7, Kdm5d, Ccdc54, Slc12a5, Hnf1b, Irf2bpl,
Dpysl5, Entpd1, Ormdl3, Fktn, Psd, Cpne1, Nphp1, Pou3f3, Pnma8a, Cox6a2, Atp6v1g2, Nr4a2, Ccdc90b, Acbd7, Itfg1, Tmem150c, Rundc3a, Hpcal4, Dazap2, Rps6kc1, Mapt, Best2, Nisch, Slco1a5, Unc13a,
Osbpl10, Lima1, Phf11b, Rbm47, Jph4, Sox30, Parp1, Cplx2, Crmp1, Cntn2, Bcan, Faim2, Cacng3, Gng10, Ncan, Glb1l3, Myt1, Stx11, Svop, Fhl1, Cpz, Nfatc2, Rhot2, Ankle2, Fsip2,
Mccc2, Pmpca, Brox, Mpc2, Prkcg, Ctnna2, Ctbs, Snap91, Pcsk1n, Nmnat3, Or9i1b, Ddn, Zic2, Zfp457, Cntnap4, Dr1, Celf3, Arl4a, Krt18, Col18a1, Slc6a17, Mturn, Zic4, Kif13a, Dcaf6,
Efcab12, Tril, Sgsh, Tnr, Usp45, Slc14a1, Gng4, Ilk, Grin1, Igfbp2, Nkain1, Ccnt2, Ddit4l, Sh3gl2, Caln1, Smpd3, Cdipt, Diras2, Fabp7, Nhs, Plp1, Cnn3, Sytl4, Lmo3, Atp6v1c2,
Fgf17, Unc79, Fut9, Mrc2, Cndp2, Arg2, Pianp, Tdg, Sez6, Fen1, Spag11b, Trpv6, Phrf1, Ambra1, Tmem145, Slc2a2, Pgm3, Nrsn1, Extl1, Reep2, Kcnab1, Dse, Fam228a, Atcay, Blcap,
Tmem130, BC053393, Ogdh, Septin3, Zfp738, Ttbk1, Itsn2, Tmco2, Phyhipl, L3mbtl1, Evc2, Chga, Slc8a2, Adgra1, Cebpzos, Fads2, Lcn10, Cimap2, Hpca, Slc10a4, Ccdc107, Tmem235, Kcnc1, Ca10, Slc25a19,
Cpne6, Arhgap25, Stmn2, Mgst1, Peli3, Pgap3, Mmd2, Dock6, Etnppl, Tspan4, Gramd2b, Abca13, Esm1, Pycr1, Gnal, Sp1, 4921524J17Rik, Plekha4, M6pr, Map7d2, Bpnt1, Rabgap1l, Cacna1a, Kcnq2, Ina,
Tjp2, Rxra, Eif4e3, Bcar3, Ehf, Metap1, Mllt6, Mb, Pde11a, Rabggta, Pnma5, Sptbn1, Pip4k2b, St6galnac6, Tbl1x, Gap43, Krtap5-2, Amer3, Endod1, Hk1, Tas2r137, Slc22a17, Cdh22, Cacna1b, Pdzd7,
Rims2, Slc5a12, Zfp595, Parvg, Rnaset2b, Mta1, Syt13, Nono, Limch1, Slc24a2, Kndc1, Hsd3b7, Npas3, Snca, Srrm4, Kcnh2, Pabpc1l, Capzb, Greb1, Cdk11b, Cdr1, Asprv1, Lrrc8c, Scn1a, Amer2,
Cela3a, Neurod1, Ambp, Gabrg1, Rhbdd2, Slc10a4-ps, Rdm1, Hdac9, Irf1, Cacng6, Trappc3, Plppr1, Slc1a2, Mta3, Bmx, Syt14, Ctsb, Tsnaxip1, Ankrd6, Krtap4-16, Sec62, Phf11d, Cela3b, Nfil3, Esr1,
Spock3, Prop1, Atp1a3, Cdk5r2, Htr5a, Cct3, Syt1, Krt80, Hyi, Hepacam, Lrsam1, Lipg, Asic2, Olig1, Or9i14, Ralyl, Prkch, Crb2, Chat, Slc7a14, Mms19, Slco1a6, Prr18, Etl4, Tmem59l,
Brsk2, Rbfox1, Tbc1d22a, Rhov, Scn7a, Tagln3, Agap3, Pdyn, Havcr1, Ampd2, Aif1l, Pkm, Ninj1, Traf1, 2300002M23Rik, Fbxl13, Pfas, C1galt1, Lax1, Cep162, Izumo1, Zfr2, Cpeb1, Bbs5, Pcdhb1,
Pknox1, Nbeal2, Fam186b, Sptbn4, Lhfpl4, Hpgd, Tlk1, Jph3, Piwil1, Kif1a, Lcn2, Bex1, Chd5, Fblim1, Nup210l, Pum2, Tmem151b, Pvalb, Ppp1r3b, Col28a1, Pigg, Abhd15, Larp7, Caskin1, Hs6st3,
Rgs7, Hrh3, Gabra5, Plch1, Htra2, Sptlc3, Sf3b5, Mt3, Ttyh1, Pacsin1, Arf2, Sowaha, Hcn2, Kcnj9, Cflar, Arid1a, Il23r, Psmb5, Gpr33, Shisa7, Dnaaf9, Scg3, Dab2ip, Rbfox3, Clic5,
Hepacam2, Prrc2b, Nlrc5, Syp, Mettl16, Opalin, Fbxl22, Elavl4, Greb1l, Mobp, Tubb4a, Ccdc184, Wscd1, Marchf4, Asic1, Exd2, Apc2, Gria2, Ccdc3, Myl2, Sncb, Epha1, Cdh4, Pfkp, Npdc1,
Cadm1, Camkv, Phtf2, Nefl, Mapre3, Tceal6, Blmh, Itgb3, Chgb, Tmem151a, Gabre, Dpy19l2, Ptprb, Gpx8, Syngr3, Flna, Grm4, Cdh10, Zfat, Actl6b, Grin2b, Sec24d, Adgrv1, Chchd3, Sacs,
Hrct1, Iqsec3, Phf11a, Lck, Fyco1, Bex2, Fam111a, Or9i1, Foxg1, Plekhb1, Srp9, Sephs1, Prr36, Ptprn, Cfap65, Gabbr2, Cacng7, Polr2l, Stxbp5l, Klk5, Crem, Pkhd1l1, Mau2, Tceal3, Crybb3

Transcription factor: Scrt1 (scratch family zinc finger 1)
